# Calcineurin Activates NFAT R-HSA-2025928

Organism: Homo sapiens
Source: Enrichr library Reactome 2022
Set type: genes taking part in a curated pathway
Resource: https://reactome.org/download-data

Genes (9):
- PPP3R1 (protein phosphatase 3 regulatory subunit B, alpha)
- CALM1 (calmodulin 1)
- FKBP1A (FKBP prolyl isomerase 1A)
- PPIA (peptidylprolyl isomerase A)
- PPP3CA (protein phosphatase 3 catalytic subunit alpha)
- NFATC1 (nuclear factor of activated T cells 1)
- NFATC3 (nuclear factor of activated T cells 3)
- PPP3CB (protein phosphatase 3 catalytic subunit beta)
- NFATC2 (nuclear factor of activated T cells 2)
